phosphatidylinositol-4-phosphate binding
Candida albicans SC5314, Gene Ontology annotations

Binding to phosphatidylinositol-4-phosphate, a derivative of phosphatidylinositol in which the inositol ring is phosphorylated at the 4' position.

Identifier: GO:0070273
Parent terms: is a anion binding; is a phosphatidylinositol phosphate binding
Aspect: molecular function
Evidence codes: IBA biological aspect of ancestor

Genes annotated directly (1):
- CAALFM_C202000WA (uncharacterized protein): enables, IBA
